GO term: cis-Golgi network
Species: Candida dubliniensis CD36
Database: Gene Ontology annotations
Description: The network of interconnected tubular and cisternal structures located at the convex side of the Golgi apparatus, which abuts the endoplasmic reticulum.
Identifier: GO:0005801
Synonyms: cis Golgi network
Parent terms: is a intracellular membrane-bounded organelle; part of Golgi apparatus
Aspect: cellular component
Evidence codes: IEA electronic annotation

Genes annotated directly (2):
- SEC34 (Golgi transport complex subunit): located in, IEA
- CD36_71580 (uncharacterized protein): located in, IEA
